Subacute Combined Degeneration
Homo sapiens, Rat Genome Database disease ontology annotations

A neuropathy due to VITAMIN B 12 DEFICIENCY or to excessive NITROUS OXIDE inhalation. It is associated with overproduction of the myelinolytic TUMOR NECROSIS FACTOR-ALPHA.

Identifier: DOID:9007110
Synonyms: Subacute Combined Neuropathy Degeneration
Parent terms: is a vitamin B12 deficiency; is a neurodegenerative disease; is a spinal cord disease; is a demyelinating disease; is a Nerve Degeneration
Evidence codes: ISO sequence orthology

Genes annotated directly (2):
- CD40LG (CD40 ligand): ISO PMID:16716410 | treatment, ISO PMID:16716410
- CD40 (CD40 molecule): ISO PMID:16716410 | treatment, ISO PMID:16716410
